Disease: Paget disease of bone 3
Species: Homo sapiens
Database: Rat Genome Database disease ontology annotations
Description: A Paget's disease of bone that has material basis in heterozygous mutation in the SQSTM1 gene on chromosome 5q35.
Identifier: DOID:0081366
Synonyms: Paget's disease of bone 3; PDB3
Parent terms: is a autosomal dominant disease; is a Paget disease of bone
Evidence codes: IAGP association of genotype and phenotype

Genes annotated directly (1):
- SQSTM1 (sequestosome 1): IAGP from ClinVar; IAGP from OMIM; IAGP from ClinVar PMID:11473345; 10 more
